Organism: Gallus gallus
Source: miEAA, GO Annotations indirect mature

microRNAs (1):
- gga-miR-16-5p

microRNA set: mitochondrial outer membrane (GO:0005741)
